Set: GOBP_REGULATION_OF_ENDOCYTIC_RECYCLING
Species: Homo sapiens
Database: MSigDB 2026.2.Hs, GO biological process
Description: regulation of endocytic recycling
Exact source: GO:2001135

Members (24):
ACTN2, AKAP5, ALDH7A1, ARHGAP1, ARHGAP44, ARHGAP8, ATP9A, DNAJC13, EHD1, EHD2, EIPR1, GRIPAP1, INPP5F, MTMR4, NDRG4, PLA2G3, PLA2G4E, POPDC1, RAB11A, RAB11B, RAB11FIP3, SH3TC2, SORL1, ZDHHC2
